Set: brat1
Organism: Homo sapiens
Source: Harmonizome dataset GeneRIF Biological Term Annotations
Set type: biological term
Association: gene-biological term associations from literature-supported statements describing functions of genes
Measurement: association by literature curation
BRCA1-associated ATM activator 1. The protein encoded by this ubiquitously expressed gene interacts with the tumor suppressing BRCA1 (breast cancer 1) protein and and the ATM (ataxia telangiectasia mutated) protein. ATM is thought to be a master controller of cell cycle checkpoint signalling pathways that are required for cellular responses to DNA damage such as double-strand breaks that are induced by ionizing radiation and complexes with BRCA1 in the multi-protein complex BASC (BRAC1-associated genome surveillance complex). The protein encoded by this gene is thought to play a role in the DNA damage pathway regulated by BRCA1 and ATM. [provided by RefSeq, Mar 2012] (NCBI Entrez Gene Database, 221927)

Genes (7):
SLC6A3, SNIP1, BRAT1, TUBGCP6, FLVCR1, CRADD, HARS1
